Organism: Homo sapiens
Source: Gene Ontology annotations
Aspect: biological process
Evidence codes: IDA direct assay

Genes annotated directly (1):
- BMP4 (bone morphogenetic protein 4): involved in, IDA PMID:12399320

GO term: negative regulation of mesenchymal cell proliferation involved in ureter development
Any process that decreases the frequency, rate or extent of mesenchymal cell proliferation that contributes to the progression of the ureter gland over time. A mesenchymal cell is a cell that normally gives rise to other cells that are organized as three-dimensional masses, rather than sheets.
Identifier: GO:0072200
Parent terms: is a negative regulation of developmental process; is a negative regulation of multicellular organismal process; is a negative regulation of mesenchymal cell proliferation
Regulates: negatively regulates mesenchymal cell proliferation involved in ureter development
